neurocirculatory asthenia
Rattus norvegicus, Alliance of Genome Resources disease annotations

A somatoform disorder that involves heart disease symptoms without any identifiable physiological abnormalities.

Identifier: DOID:11569
Synonyms: cardiac neuroses; cardiac neurosis; cardiovascular malfunction arising from mental factors; cardiovascular neurosis; Da Costa's syndrome; Effort Syndrome
Parent terms: is a anxiety disorder; is a somatoform disorder
Child terms with annotated genes: Orthostatic Intolerance (4)
Evidence codes: IEA electronic annotation

Associated genes (5):
- Gnas (GNAS complex locus): implicated via orthology, IEA based on GNAS (Hsa)
- Gnb3 (G protein subunit beta 3): implicated via orthology, IEA based on GNB3 (Hsa)
- mt-Nd2 (NADH dehydrogenase 2, mitochondrial): implicated via orthology, IEA based on MT-ND2 (Hsa)
- Nppb (natriuretic peptide B): marker via orthology, IEA based on NPPB (Hsa)
- Slc6a2 (solute carrier family 6 member 2): implicated via orthology, IEA based on SLC6A2 (Hsa)

Further genes annotated to more specific terms (3):
- Slc6a3 (solute carrier family 6 member 3)
- Hspa5 (heat shock protein family A (Hsp70) member 5)
- Dbh (dopamine beta-hydroxylase)
